# Regulation of mitotic cell cycle

Organism: Homo sapiens
Source: miEAA, miRPathDB Reactome mature

microRNAs (12):
hsa-miR-100-5p, hsa-miR-16-5p, hsa-miR-186-5p, hsa-miR-212-3p, hsa-miR-324-5p, hsa-miR-331-3p, hsa-miR-488-3p, hsa-miR-493-3p, hsa-miR-651-3p, hsa-miR-653-5p, hsa-miR-6802-5p, hsa-miR-92a-3p
